aminomethyltransferase activity
Xenopus laevis, Gene Ontology annotations

Catalysis of the reaction: N(6)-[(R)-S(8)-aminomethyldihydrolipoyl]-L-lysyl-[protein] + (6S)-5,6,7,8-tetrahydrofolate = N(6)-[(R)-dihydrolipoyl]-L-lysyl-[protein] + (6R)-5,10-methylene-5,6,7,8-tetrahydrofolate + NH4+.

Identifier: GO:0004047
Parent terms: is a hydroxymethyl-, formyl- and related transferase activity
Aspect: molecular function
Evidence codes: IEA electronic annotation

Genes annotated directly (1):
- amt.L (aminomethyltransferase L homeolog): enables, IEA
